congenital myopathy 28
Saccharomyces cerevisiae S288C, Alliance of Genome Resources disease annotations

A congenital myopathy characterized by exercise intolerance and early fatigue that has material basis in homozygous or compound heterozygous mutation in the 3-hydroxy-3-methylglutaryl-CoA synthase 1 gene on chromosome 5p12.

Identifier: DOID:0061259
Synonyms: congenital myopathy 28 with rigid spine
Parent terms: is a autosomal recessive disease; is a congenital myopathy
Evidence codes: IEA electronic annotation

Associated genes (1):
- ERG13 (hydroxymethylglutaryl-CoA synthase): implicated via orthology, IEA based on HMGCS1 (Hsa)
